# SEBOX (SEBOX homeobox)

Organism: Homo sapiens
Source: ChEA3 tissue library, other lower GI
Content: genes co-expressed with the factor in samples of this tissue

Co-expressed genes (300):
BHLHA9, DEFB123, ARF1P1, AC093166.3, RP5-1004I9.2, RP11-552O4.2, NPM1P10, RPS26P54, CBX1P3, RP11-335E14.1, WFDC10B, RP11-336N8.2, RPSAP22, NDUFB9P1, CUBNP2, NPM1P48, RP11-609L23.2, CDC37P1, HUS1B, RP11-588D3.1, RP11-388K12.3, RPS15AP17, RP11-667F9.1, RP11-72K17.2, RP11-432N13.2,
ADAM5, SMARCE1P3, TMEM95, RP6-159A1.2, DBF4P1, ZMYND19P1, LA16C-60G3.7, DNAJA1P3, AC097523.1, PCNAP1, RPL23P11, NPM1P49, TUBAP4, HMGN1P15, NPM1P32, RPL21P110, MYL6P4, PPIAP9, MRPS36P1, FHP1, AC007325.1, HMGN2P19, BFSP2, RHOQP2, RPL23P2,
CTBP2P6, RP11-43D4.2, RP11-420L9.2, RHEBP1, RP11-175P19.2, GS1-259H13.7, RP1-317E23.6, RP13-488H8.1, PHB1P4, RP11-510I6.2, AGGF1P10, SEPTIN7P3, AC010677.5, RP11-526K21.2, RPL18AP16, RP11-308D16.1, RPS20P33, IMMP1LP1, NPM1P51, YBX1P1, SNN, H3P44, AC012512.1, SPA17P1, RPP25,
SLC25A25, IL27, RP1-272E8.1, ATP5F1CP1, RP11-384B12.2, RP11-214O14.1, RP13-401N8.3, HNRNPA1P27, LA16C-60H5.7, RP3-323K23.3, MICOS10P3, POM121L7P, KCNIP3, RP11-468E2.2, ANP32AP1, MRAP, OR2AG1, WHR1B, KLHL25, RP11-516A11.1, RP11-98E6.1, HPDL, EIF3LP2, AC009022.1, OGFOD1P1,
GM2A, EIF2AK4, ZNF777, ST3GAL3, AC018442.1, LY6G6E, RP11-163E9.2, PIPSL, PXDC1, DPH2, SHPK, AC108925.1, RP1-278E11.3, TRPC4, TM2D2, SYDE1, WFDC13, POU5F1P4, ALOX15B, AC079834.1, ARHGAP22, EEIG1, NDRG3, RPSAP50, RP4-669P10.19,
SUMF1, NECAP2, HNRNPUP1, FAM90A25P, RP11-69L16.5, RGS16, GTF3A, PRMT1P1, ZBTB12BP, VN1R53P, TSPAN5, ACTP1, RPL32, CIB4, H3C9P, CTIF, MARK4, KCTD10, CHST2, VSTM1, BMS1P9, AC021106.1, ASH2L, C17orf100, RP11-438J1.1,
RP11-794C22.2, BOD1, RP11-244F12.1, KRT85, HCG4, ARHGAP1, SUGCT, RPSAP29, AC017081.1, AC017081.3, AC144530.1, PPIL1, ASB13, RP11-760D2.13, TSHZ1, RPL7P8, TMEM185B, LY6D, RTL10, CAGE1, GSDME, RPL17P26, SCARA5, SCAP, SLC35F6,
SLC1A5, MEIS3P2, PMS2P5, NFKB1, RSPO1, TULP3, RP11-314N13.10, FXR2, RP11-302B13.5, AC008810.1, AL135745.1, INTS15, UNC93B3, FHL2, KRABD3, SDHAP2, PCDHGA7, ROR2, RPL18AP15, GS1-124K5.12, SNX33, FHL3, LHFPL2, IMMT, TOR1A,
FBLN5, UBE2R2, LDLR, NPB, RACK1, CSNK1A1L, COQ5, SNX11, STAU1, KLHL33, HCRTR2, TKT, NEXN, NOC2LP1, BAG2, FST, CH17-140K24.8, DUSP3, MASP1, OPRL1, ZDHHC14, RS1, RHOQP1, DTYMK, MAFG,
PANK4, AC012501.3, SLC35B2, BMS1P11, SLC67A1-AS, XXBAC-BPG248L24.12, UTP14A, BICD2, ZHX2, OXER1, CTD-2008P7.5, TMEM109, RP11-136C24.3, GLMP, MRPL10, MTAPP2, BLMH, PDCD7, LITAF, PEX19, ZDHHC7, LGALS12, RPL23, SARM1, HSPE1P2,
FAM20A, HIVEP3, LDLRAD3, GPR161, RPL5, RP13-672B3.2, LINGO2, RPL7P31, RBFOX2, TGIF2, HNRNPA3P15, PRPF19, RPL7P38, COTL1, PTGFRN, LPAR1, PIM1, TH, SLC9A1, CDKN2C, ZBTB16, ULBP3, TRBV7-3, TMEM183A, SSTR1,
CTC-571O20.1, TRAM2, SUDS3P1, CHI3L2, PCDHGB7, GNG10, CDH13, CHST14, GBX2, VEGFB, FADS2, LARP6, TSKU, RP11-477G18.2, UBE2L6, AC008268.2, TFE3, MEGF8, RP11-212D19.4, FAM228A, BIRC7, CALCA, COLEC11, SHISA4, GOSR2
